Organism: Homo sapiens
Source: Harmonizome dataset GeneSigDB Published Gene Signatures
Set type: PubMedID
Association: gene-PubMedID associations by PubMedID of publication reporting gene signature
Measurement: association by data aggregation

Genes (17):
IL1R1, COLEC12, MMP2, SRPX, DPT, CDH11, DCN, CTSK, COL3A1, CD36, TNFSF10, GPNMB, CLU, SFRP4, SERPINF1, FABP4, COL14A1

Gene set: 17885619-Table4b
Study: PMID:17885619
Link: http://genesigdb.org/genesigdb/signaturedetail.jsp?signatureId=17885619-Table4b
